# cholestasis, progressive familial intrahepatic, 6

Organism: Homo sapiens
Source: GenCC gene-disease validity submissions

Genes (1):
- SLC51A (solute carrier family 51 member A): limited (unknown, Labcorp Genetics (formerly Invitae)) PMID:31863603; limited (autosomal recessive, PanelApp Australia) PMID:31863603

Identifier: MONDO:0030360
